Organism: Homo sapiens
Source: Harmonizome dataset PFOCR Pathway Figure Associations 2024
Set type: pathway
Association: protein-pathway associations extracted from figures in published literature
Measurement: association by literature curation

Genes (13):
- BTK (Bruton tyrosine kinase)
- LYN (LYN proto-oncogene, Src family tyrosine kinase)
- KIT (KIT proto-oncogene, receptor tyrosine kinase)
- GRB2 (growth factor receptor bound protein 2)
- JAK2 (Janus kinase 2)
- GAB2 (GRB2 associated binding protein 2)
- SRC (SRC proto-oncogene, non-receptor tyrosine kinase)
- STAT1 (signal transducer and activator of transcription 1)
- LAT (linker for activation of T cells)
- STAT3 (signal transducer and activator of transcription 3)
- LAT2 (linker for activation of T cells family member 2)
- SYK (spleen associated tyrosine kinase)
- VAV1 (vav guanine nucleotide exchange factor 1)

Gene list: PMC2788154__F1
Signaling pathways that lead from activated KIT and aggregated FcERI to mast cell responses (Pathway Figure Optical Character Recognition, )
Study: PMC2788154
Link: https://pfocr.wikipathways.org/figures/PMC2788154__F1.html
